Relations of Homo sapiens ARHGEF18 in curated interaction databases, through Pathway Commons

ARHGEF18 interacts with AKAP13 (BioGRID) [PMID 35271311]; AKIRIN2 (BioGRID) [PMID 33961781]; ARHGEF28 (IntAct/BioGRID) [PMID 32203420]; ARRB1 (BioGRID) [PMID 35831314]; CAPZB (BioGRID) [PMID 35831314]; CFL1 (BioGRID) [PMID 32203420]; CNTRL (IntAct/BioGRID) [PMID 26638075]; ENAH (BioGRID) [PMID 35831314]; GART (IntAct/BioGRID) [PMID 32203420]; GNB1 (BioGRID/HPRD) [PMID 14512443]; GNG2 (HPRD) [PMID 14512443]; HNRNPL (BioGRID) [PMID 28611215]; HRAS (BioGRID) [PMID 30655611]; LTBR (IntAct/BioGRID) [PMID 26186194, 28514442, 33961781]; MKI67 (IntAct/BioGRID) [PMID 26949251]; PARD3 (BioGRID) [PMID 34079125]; PKHD1 (BioGRID) [PMID 34079125]; PLEKHA4 (BioGRID) [PMID 31091453]; PLOD1 (BioGRID) [PMID 33961781]; PPM1A (BioGRID) [PMID 35831314]; RHOA (IntAct/BioGRID/HPRD) [PMID 11085924, 34591642]; RHOB (BioGRID) [PMID 31871319, 34079125]; SLIRP (BioGRID) [PMID 32203420]; SQSTM1 (BioGRID) [PMID 30581152]; TAF10 (BioGRID) [PMID 17643375].
ARHGEF18 interacts with TERF1 (BioGRID) [PMID 20811636]; TRIM37 (BioGRID) [PMID 32908313]; TRIM67 (BioGRID) [PMID 36215168]; VAPA (BioGRID) [PMID 33961781]; VIRMA (BioGRID) [PMID 29507755]; YWHAZ (BioGRID) [PMID 35271311]; ZMYND11 (IntAct/BioGRID) [PMID 35044719]; ZRANB1 (BioGRID) [PMID 35944360].
ARHGEF18 is in a complex with ARRB1 (CORUM) [PMID 29439204]; ENAH (CORUM) [PMID 29439204].